Organism: Macaca mulatta
Source: Gene Ontology annotations
Aspect: biological process
Evidence codes: IBA biological aspect of ancestor

Genes annotated directly: involved in, IBA (5):
CD1E, CD1D, CD1C, CD1B, CD1A

GO term: antigen processing and presentation, exogenous lipid antigen via MHC class Ib
The process in which an antigen-presenting cell expresses lipid antigen of exogenous origin in association with an MHC class Ib protein complex on its cell surface. Class Ib here refers to non-classical class I molecules, such as those of the CD1 family.
Identifier: GO:0048007
Synonyms: antigen presentation, exogenous peptide antigen; exogenous lipid antigen processing and presentation via MHC class Ib
Parent terms: is a antigen processing and presentation of exogenous antigen; is a antigen processing and presentation of lipid antigen via MHC class Ib
